Gene set: Cerebral Ischemia
Species: Homo sapiens
Database: Enrichr library DisGeNET
Set type: genes associated with a disease
Resource: https://www.disgenet.org

Genes (274):
ADD3 ASCC1 HSPB2 MIR29B1 SEMA3A IL21 STC1 NFKB1 PTGS2 TP53 ITGAL SEMA6A NGB DBP FOS DSCAM PAWR IL1A IL6 SETD2 ANGPT1 ACE KCNA3 GOT1 AGTR1
HMGB1 MT-TL1 MIR210 REN POU5F1 TLX2 HSPA1B MT-TQ CXCL12 CYBB GTF2IRD1 IL10 SCNN1G CTLA4 ZBTB7C IL10RB CHRM1 MT-CO1 MBL2 ABCC8 ANGPTL1 F2R TNFRSF12A RNF146 HTRA2
PLG NAMPT TNFRSF1B MAP2K7 PARP1 ISYNA1 CX3CL1 MBP MAP2K1 MAP3K5 SRR SIRT1 BCL2 ODC1 CALM1 F2 GPNMB UCP2 RFC2 JUND GTF2I MPO VWF TLR4 YWHAZ
HLA-DPB1 CBS BAZ1B PLAU FOSB KAT5 EGR1 HIF1A NOS2 RIPK1 IL1RN AKT1S1 IL16 MAP3K11 SLC33A1 SOD1 CNR2 IL17RA MT-CO3 RIPK3 SLC1A2 MIR424 CALM2 CCL2 RELA
CLIP2 EDNRB GOLT1B C20orf181 ADAMTS1 CALM3 ATM KLK4 PIK3CG SERPINE1 IGF1 CREB1 ADGRB2 STAT3 NPAS4 CEBPB NOTCH3 RAMP2 LIMK1 NRP1 GPX1 TIMP3 EBP AQP4 ADIPOQ
CEACAM1 HSPA12B NPPA PPARG MARK2 F2RL3 CD40 HSPA4 MT-TS2 MT-ND4 HSPA2 OAZ1 MMP9 TRAF1 TNFRSF1A NDRG4 CARTPT PLAT NFKBIA DENND11 PGF GFAP CSF2 SOD2 TGFBR2
JUN H2AX ARHGEF7 PTPN22 MAPK14 BDNF ALDH2 IL1B REST APOE GABPA KCNK2 PGR-AS1 CASP9 SERPINI1 CCL4 MIR320A HSPB3 CCR4 MTHFR PINK1 CCNH CAT APRT DDIT3
RB1 BACE1 MIR29B2 CYCS NRN1 IL17C HBEGF PIK3CB GRIK2 AGER TNF ABO SCNN1B CTSG ASIC1 EDIL3 DLG4 CASP6 GRN JAK2 ROS1 ZRANB3 MSC PROZ IL12RB1
MT-ND1 KDR F5 GOLT1A SERPINB6 BBC3 PRTN3 MAPK1 TRPM7 PHGDH MT-TH ICAM1 CXCL10 MT-TF SFTPD MAPK3 SLC8A1 KCNJ13 SELP MT-ND6 PIK3CD AGT ADM HSPA1A SP1
LMO1 KIDINS220 TBL2 PIK3R3 KCNK3 NOS3 TM7SF2 NR3C2 ALB PLSCR1 SHH SELE PLA2G4A TAT ELN NUP214 PTGER1 CCL11 MT-ND5 RPL13A JUNB NTF3 MT-TS1 MT-TW CCL3
DYNLL1 RAC1 SGK1 CIRBP EMP1 VEGFA CAPN1 IL22 NFE2L2 APP HSPB1 IL18 DECR1 IL17A EPO PWAR4 LOC102724560 CASP3 CD14 DIABLO PSPN VDR MT-CO2 PIK3CA
